Gene set: PMC3166203__F10
Species: Homo sapiens
Database: Harmonizome dataset PFOCR Pathway Figure Associations 2024
Description: Different ways to activate NFKB (Pathway Figure Optical Character Recognition, )
Study: PMC3166203
Link: https://pfocr.wikipathways.org/figures/PMC3166203__F10.html
Set type: pathway
Association: protein-pathway associations extracted from figures in published literature
Measurement: association by literature curation

Genes (10):
- TIRAP (TIR domain containing adaptor protein)
- MYD88 (MYD88 innate immune signal transduction adaptor)
- TRAF6 (TNF receptor associated factor 6)
- TRADD (TNFRSF1A associated via death domain)
- RELB (RELB proto-oncogene, NF-kB subunit)
- SYK (spleen associated tyrosine kinase)
- IRAK4 (interleukin 1 receptor associated kinase 4)
- TRAF2 (TNF receptor associated factor 2)
- TRAF5 (TNF receptor associated factor 5)
- IRAK1 (interleukin 1 receptor associated kinase 1)
